# Tuberculoma

Organism: Homo sapiens
Source: DisGeNET, all sources
Class: Disease or Syndrome

Score below 0.1, mostly text-mined (8):
NAT2, IL6, CXCL8, PLXNA2, CCL2, CCL3, TNF, VEGFA

UMLS: C0041295
